Set: Protein Catabolic Process (GO:0030163)
Species: Homo sapiens
Database: Enrichr library GO Biological Process 2026
Set type: genes annotated to a Gene Ontology biological process
Resource: http://www.geneontology.org/

Genes (178):
ADAMTS12, ADAMTS7, ADRM1, AFG1L, AFG3L2, ANKZF1, APOC2, ATE1, ATXN3, ATXN3L, BAG6, BNIP3, BNIP3L, CAPN2, CAPN3, CASP3, CASP7, CASP8, CEACAM1, CELA2A, CELA2B, CHEK2, CHMP4B, CHMP4C, CLN5,
CLN6, CLN8, CLPP, CLPX, CPA2, CTRL, CTSB, CTSC, CTSD, CTSF, CTSH, CTSK, CTSL, CTSO, CTSS, CTSV, CTSW, CTSZ, CUL4B, DDB1, DDI1, DDI2, DENND3, DPP7, DTX4,
ELANE, FAP, FAU, FBXL17, FBXO17, FBXO2, FBXO27, FBXO44, FBXO6, GLB1, GZMA, GZMB, HDAC6, HSP90AA1, HSPA8, HTRA2, IDE, IRGQ, ISG15, LAMP2, LGMN, LONP1, LONRF2, LRSAM1, MAGEA2,
MAGEC2, MALT1, MAN2B1, MAN2B2, MANBA, MARCHF6, MDM2, MMP14, NCCRP1, NEDD8, NEU2, NEU4, NGLY1, NR1D1, NUB1, OGA, OMA1, PCSK9, PDCD6IP, PEX10, PEX12, PGPEP1, PISD, PITRM1, PMAIP1,
PPT1, PRKACA, PRKN, PRPF19, PRSS16, PSMA1, PSMA2, PSMA3, PSMA4, PSMA5, PSMA6, PSMA7, PSMA8, PSMB1, PSMB10, PSMB11, PSMB2, PSMB3, PSMB4, PSMB5, PSMB6, PSMB7, PSMB8, PSMB9, PSMC1,
PSMC2, PSMC3, PSMC4, PSMC5, PSMC6, PSMD1, PSMD11, PSMD12, PSMD13, PSMD14, PSMD2, PSMD3, PSMD4, PSMD6, PSMD7, PSMD8, RAB12, RAB7A, RNF123, RNF41, RNF5, RPS27A, RSPRY1, SAYSD1, SEM1,
SIAH1, SLC6A7, SOCS6, SPATA18, SQSTM1, STT3B, STUB1, TCIRG1, TPP1, TRIM21, TRIM24, UBA52, UBAC1, UBB, UBC, UBE2W, UBR4, UCHL1, UCHL3, USE1, UTP25, VCP, VPS4A, VPS4B, YME1L1,
ZER1, ZSWIM8, ZYG11B
